microRNA set: transcription coregulator activity (GO:0003712)
Species: Rattus norvegicus
Database: miEAA, GO Annotations indirect mature

microRNAs (4):
- rno-let-7d-3p
- rno-miR-25-3p
- rno-miR-146a-5p
- rno-miR-9a-5p
